Organism: Homo sapiens
Source: Harmonizome dataset NURSA Protein Complexes
Set type: protein complex
Association: protein-protein complex associations by identification of protein in complex recovered using IP-MS
Measurement: protein complex by immuno-precipitation followed by mass spectrometry

Genes (86):
ACTG1, ACTG2, ARHGEF2, ATE1, ATXN10, CCT2, CCT4, CLTCL1, CPD, DARS1, DCD, DDX17, DDX19A, DDX39A, DDX5, EEF1A1, EEF1A2, EEF1D, EEF1G, EIF2S1, EIF4A2, ENO1, EPRS1, FHL3, FLNA,
FLNB, GAPDH, GLE1, HNRNPK, HNRNPU, HSP90AB1, HSPA1B, HSPA2, HSPA5, HSPA6, HSPA8, IARS1, KARS1, KDM1B, LAMA3, LMNA, LOC100130283, MAD1L1, MATR3, MIA3, MYH14, MYH9, NDST3, NIBAN2, NUCLEOLIN,
NUGGC, OR6T1, PARP1, PCBP1, PCBP2, PCBP3, PHB1, PHGDH, PLOD3, PRPH, PTBP2, RAB5B, RAB5C, RAD51, RBBP7, RFC4, RUVBL1, RUVBL2, SNX6, SYNE1, TARDBP, TPM3, TPM4, TRIP13, TUBA1C,
TUBA3E, TUBA4A, TUBB, TUBB2A, TUBB4B, TUBB6, VIM, VWF, XRCC6, YWHAE, YWHAG

Gene list: BL1867 (TRIP4)
